SNU1214
Homo sapiens, Harmonizome dataset CCLE Cell Line Gene Mutation Profiles

cell line derived from upper_aerodigestive_tract (Cancer Cell Line Encyclopedia)

Set type: cell line
Association: gene-cell line associations by mutation of gene in cell line
Measurement: gene mutation by hybrid capture sequencing

Genes (99):
AAK1, ADAM28, ADCK1, ADGRG4, AKAP12, AURKC, BMP4, BRCA1, BRD2, BRIP1, CACNB2, CCL4, CDK11B, CDKN2A, CEP43, CLPTM1, CLTCL1, CSPP1, CTBP2, CYP1B1, CYP24A1, DACH1, DGKB, EIF5A, EML4,
EPHA6, EPHA7, EPHB1, EXT1, FANCC, FLI1, FN1, FOXP1, FZD1, GRIA3, GUCY2C, HIF1A, HIPK3, HSP90B1, ILK, ITPR2, KAT6B, KCNH2, LAMA1, LRP6, MAML3, MAP3K14, MAP3K5, MAPK14, MLLT3,
MMP2, MSH3, MYBL2, MYLK, NCAM1, NEK3, NFIA, NPM1, NPR1, NR1H2, NUP214, PAK4, PAX3, PDCD11, PDE4DIP, PGR, PIK3C2A, PKHD1, PMS1, PRKDC, PTPN22, RAD50, RBL1, RECQL4, ROBO1,
ROR1, RPS6KB1, RPTOR, SLK, SMO, SORL1, STK31, TLE1, TMEM123, TNRC6B, TOX3, TP53, TP63, TRIM33, TRPS1, TSC1, TTN, UNC79, VEGFC, VRK2, VRK3, WNK4, XPO4, ZNF497
